Gene list: Cyclocephaly
Species: Homo sapiens
Database: Harmonizome dataset DisGeNET Gene-Disease Associations
Link: https://www.disgenet.org/browser/0/1/0/C0266667
Set type: disease
Association: gene-disease associations curated from genetic association studies
Measurement: genetic association by data aggregation from genome-wide association and other genetic association studies

Genes (34):
- AIRE (autoimmune regulator)
- BCAR3 (BCAR3 adaptor protein, NSP family member)
- CDCA7L (cell division cycle associated 7 like)
- CDON (cell adhesion associated, oncogene regulated)
- CRIPTO (cripto, EGF-CFC family member)
- DISP1 (dispatched RND transporter family member 1)
- DLL1 (delta like canonical Notch ligand 1)
- EDDM3A (epididymal protein 3A)
- EDDM3B (epididymal protein 3B)
- FGF8 (fibroblast growth factor 8)
- FGFR1 (fibroblast growth factor receptor 1)
- FOXH1 (forkhead box H1)
- GAS1 (growth arrest specific 1)
- GLI2 (GLI family zinc finger 2)
- GRHL3 (grainyhead like transcription factor 3)
- LSS (lanosterol synthase)
- NODAL (nodal growth differentiation factor)
- OTX2 (orthodenticle homeobox 2)
- PITX2 (paired like homeodomain 2)
- PRRX1 (paired related homeobox 1)
- PTCH1 (patched 1)
- PWP2 (PWP2 small subunit processome component)
- RAB18 (RAB18, member RAS oncogene family)
- RTN2 (reticulon 2)
- SHH (sonic hedgehog signaling molecule)
- SIX3 (SIX homeobox 3)
- SLC20A2 (solute carrier family 20 member 2)
- SMAD2 (SMAD family member 2)
- SOX11 (SRY-box transcription factor 11)
- SUFU (SUFU negative regulator of hedgehog signaling)
- TBC1D20 (TBC1 domain family member 20)
- TGIF1 (TGFB induced factor homeobox 1)
- TSC1 (TSC complex subunit 1)
- ZIC2 (Zic family zinc finger 2)
